GOBP_DNA_RECOMBINATION
Homo sapiens, MSigDB 2026.2.Hs, GO biological process

DNA recombination

Exact source: GO:0006310

Members (315):
ABL1, ACTB, ACTL6A, ACTR2, ANKLE1, ANKRD31, AP5S1, AP5Z1, ARID2, ASTE1, ATM, AUNIP, BARD1, BATF, BLM, BRCA1, BRCA2, BRD8, BRD9, BRIP1, BRME1, C14orf39, C1orf146, C1QBP, CCNB1IP1,
CCR6, CD40LG, CDC45, CDC7, CENPS, CENPX, CGAS, CHD4, CHEK1, CLCF1, CNTD1, CREBBP, CSNK2A1, CTBP1-DT, CYREN, DCAF1, DMAP1, DMC1, EID3, EME1, EME2, ENDOG, EP400, EPC1, EPC2,
ERCC1, ERCC4, ERCC5, ERCC6, EXD2, EXO1, EXOSC3, EXOSC6, FAN1, FANCB, FANCD2, FANCM, FBH1, FEN1, FIGNL1, FIRRM, FUS, GEN1, GINS2, GINS4, H1-0, H1-1, H1-10, H1-2, H1-3,
H1-4, H1-5, H1-6, H1-7, H1-8, H1-9P, HDAC10, HDGFL2, HELB, HELLS, HELQ, HFM1, HMCES, HMGB1, HMGB2, HMGB3, HROB, HSF2BP, HSPD1, HTATSF1, HUS1, HUS1B, IHO1, IL10, IL4,
IL7R, ING3, INIP, INO80, INTS3, KAT5, KDM1A, KDM4D, KHDC3L, KLHDC3, KLHL15, KMT5A, KMT5B, KMT5C, KPNA1, KPNA2, LIG1, LIG3, LIG4, M1AP, MAD2L2, MAGEF1, MBTD1, MCM2, MCM3,
MCM4, MCM5, MCM6, MCM7, MCM8, MCM9, MCMDC2, MEAF6, MEI4, MEIOB, MLH1, MLH3, MMS22L, MND1, MORF4L1, MORF4L2, MRE11, MRGBP, MRNIP, MSH2, MSH3, MSH4, MSH5, MSH6, MUS81,
NABP1, NABP2, NBN, NCAPH, NFKBIZ, NHEJ1, NIPBL, NSMCE1, NSMCE2, NSMCE3, NSMCE4A, NUCKS1, OOEP, PALB2, PARP1, PARP3, PARPBP, PAXIP1, PCYT1A, PDS5B, PELI1, PGBD5, PIAS4, PIF1, PLK1,
PMS2, POGZ, POLL, POLN, POLQ, PPP4C, PPP4R2, PRDM9, PRKDC, PRMT1, PSMC3IP, PSMD14, RAD21, RAD21L1, RAD50, RAD51, RAD51AP1, RAD51B, RAD51C, RAD51D, RAD52, RAD54B, RAD54L, RADX, RAG1,
RAG2, RBBP8, REC8, RECQL, RECQL4, RECQL5, REDIC1, REV3L, RFWD3, RHNO1, RIF1, RMI1, RMI2, RNF126, RNF138, RNF168, RNF169, RNF212, RNF212B, RNF8, RPA1, RPA2, RPA3, RPA4, RTEL1,
RUVBL1, RUVBL2, SAMHD1, SANBR, SENP3, SETD2, SFPQ, SFR1, SHLD1, SHLD2, SHLD3, SHOC1, SIRT6, SKP2, SLC15A4, SLF1, SLF2, SLX1A, SLX1B, SLX4, SMARCAD1, SMC2, SMC4, SMC5, SMC6,
SMCHD1, SPIDR, SPO11, SUPT6H, SUPV3L1, SWI5, SWSAP1, SYCE1, SYCE2, SYCE3, SYCP1, SYCP2, SYCP3, TCF3, TEP1, TERF2, TERF2IP, TERT, TEX11, TEX12, TEX15, TEX19, TFRC, TGFB1, THAP9,
TIMELESS, TNFSF13, TNFSF4, TONSL, TOP2A, TOP2B, TOP3A, TOP3B, TOP6BL, TOPBP1, TP53BP1, TREX1, TRIP13, TRRAP, UBE2N, UBQLN4, UBR2, UCHL3, UHRF1, USP51, VPS72, WAS, WDR48, WRAP53, WRN,
XRCC1, XRCC2, XRCC3, XRCC4, XRCC5, XRCC6, YEATS4, YY1, ZCWPW1, ZFYVE26, ZGRF1, ZMYND8, ZNF365, ZSCAN4, ZSWIM7
